sex determination
Danio rerio, ZFIN single-gene phenotypes, by affected structure or process

Any process that establishes and transmits the specification of sexual status of an individual organism.

Identifier: GO:0007530
Parent terms: is a developmental process involved in reproduction
Child terms with annotated genes: primary sex determination (4); germ-line sex determination (2); female sex determination (32); male sex determination (24)
Aspect: biological process

Genes whose perturbation gives this phenotype (13):
- esr2b (estrogen receptor 2b): (process quality) esr2b<umo13/umo13> ZDB-PUB-170412-2
- esr1 (estrogen receptor 1): (process quality) esr1<umo10/umo10> ZDB-PUB-170412-2
- kdm2aa (lysine demethylase 2A a): (disrupted) kdm2aa<sa9360/sa9360> ZDB-PUB-170815-1; (disrupted) kdm2aa<sa898/sa898> ZDB-PUB-170815-1
- prmt5 (protein arginine methyltransferase 5): (disrupted) prmt5<ihb1994/ihb1994> (AB) ZDB-PUB-190920-3
- foxl2l (forkhead box L2-like): (decreased process quality) foxl2l<uc91Tg/uc91Tg> ZDB-PUB-220520-8
- fshr (follicle stimulating hormone receptor): (process quality) fshr<umo3/umo3> ZDB-PUB-150521-1
- mettl3 (methyltransferase like 3): (process quality) mettl3<ihb306/ihb306> (AB) ZDB-PUB-171204-45; (process quality) mettl3<ihb307/ihb307> (AB) ZDB-PUB-171204-45
- nanos2 (nanos homolog 2): (disrupted) nanos2<zf3088/zf3088> ZDB-PUB-190214-9; (disrupted) nanos2<zf3087/zf3087> ZDB-PUB-190214-9
- dnd1 (DND microRNA-mediated repression inhibitor 1): (disrupted) WT + MO1-dnd1 ZDB-PUB-180207-19
- fshb (follicle stimulating hormone subunit beta): (process quality) fshb<umo1/umo1> (AB) ZDB-PUB-141115-3
- wnt9b (wingless-type MMTV integration site family, member 9B): (decreased process quality) wnt9b<fb209/fb209> ZDB-PUB-220520-8
- esr2a (estrogen receptor 2a): (process quality) esr2a<umo11/umo11> ZDB-PUB-170412-2
- tert (telomerase reverse transcriptase): (disrupted) tert<sa6541/sa6541> ZDB-PUB-180324-8

Further genes annotated to more specific terms (33):
fancg, nedd8, ddx5, e2f5, pitx2, cyp11a1.2, ube2t, figla, slx4, bmp15, rbm46, palb2, brip1, gdf9, cyp19a1a, ar, brca2, cyp17a1, fanci, rad51c, fancf, fancl, myoc, fancc, dmrt1,
fancb, fanca, fancd2, fance, nr0b1, fancm, zar1, ercc4
